natural killer cell
Homo sapiens, TISSUES (Jensen lab), knowledge channel; confidence from 1 to 5

A large granular lymphocyte capable of killing a tumor or microbial cell without prior exposure to the target cell and without having it presented with or marked by a histocompatibility antigen.

Identifier: BTO:0000914
Parent terms: is a null cell; is a large granular lymphocyte
Aspect: BrendaTissueOBO

Genes annotated directly: confidence 4, UniProtKB-RC (15):
NCR2, CD226, KIR2DL1, CCL3, CLEC2D, FCGR2B, MTREX, RCC2, RNF19B, CD244, IL23R, KIR2DL3, PRF1, CCL4, KIR3DL1
